Relations of Homo sapiens FRMPD4 in curated interaction databases, through Pathway Commons

FRMPD4 interacts with DLG1 (IntAct) [PMID 24550280, 29144123, 30126976]; DLG3 (IntAct) [PMID 29144123, 30126976]; DLG4 (IntAct) [PMID 29144123, 30126976]; GRM5 (BioGRID) [PMID 30214040]; LYN (BioGRID) [PMID 34079125]; MYC (IntAct) [PMID 21150319]; NEK4 (IntAct/BioGRID) [PMID 25798074]; PPP1CA (IntAct/BioGRID) [PMID 22321011]; SCRIB (IntAct) [PMID 29144123, 30126976]; SNTA1 (IntAct) [PMID 29144123, 30126976]; SNTB1 (IntAct) [PMID 29144123, 30126976]; STK36 (IntAct/BioGRID) [PMID 12421765].